MP_ABNORMAL_TRACHEA_MORPHOLOGY
Mus musculus, MSigDB 2026.2.Mm, Mammalian Phenotype Ontology

any structural anomaly of the tube descending from the larynx and branching into the right and left main bronchi

Exact source: MP:0002282

Members (80):
- Acan (aggrecan)
- Afap1l2 (actin filament associated protein 1-like 2)
- Aldh1a2 (aldehyde dehydrogenase family 1, subfamily A2)
- Ano1 (anoctamin 1, calcium activated chloride channel)
- Arsb (arylsulfatase B)
- Atmin (ATM interactor)
- Bmper (BMP-binding endothelial regulator)
- C1ra (complement component 1, r subcomponent A)
- Cacna1h (calcium channel, voltage-dependent, T type, alpha 1H subunit)
- Cc2d2a (coiled-coil and C2 domain containing 2A)
- Ccno (cyclin O)
- Cfap54 (cilia and flagella associated protein 54)
- Cftr (CF transmembrane conductance regulator)
- Chrd (chordin)
- Col11a1 (collagen, type XI, alpha 1)
- Cplane2 (ciliogenesis and planar polarity effector 2)
- Cpt2 (carnitine palmitoyltransferase 2)
- Dnaaf2 (dynein, axonemal assembly factor 2)
- Dsg3 (desmoglein 3)
- Dync2h1 (dynein cytoplasmic 2 heavy chain 1)
- Efnb2 (ephrin B2)
- Enkd1 (enkurin domain containing 1)
- Fbn1 (fibrillin 1)
- Fbxw9 (F-box and WD-40 domain protein 9)
- Fgf10 (fibroblast growth factor 10)
- Fgfr2 (fibroblast growth factor receptor 2)
- Foxc1 (forkhead box C1)
- Foxp4 (forkhead box P4)
- Fstl1 (follistatin-like 1)
- Fuz (fuzzy planar cell polarity protein)
- Gas2l2 (growth arrest-specific 2 like 2)
- Gas8
- Gli2 (GLI-Kruppel family member GLI2)
- Gmnc (geminin coiled-coil domain containing)
- Grb10 (growth factor receptor bound protein 10)
- Hoxa3 (homeobox A3)
- Hoxa5 (homeobox A5)
- Ift172 (intraflagellar transport 172)
- Ift27 (intraflagellar transport 27)
- Ipo7 (importin 7)
- Kif19a (kinesin family member 19A)
- Kl (klotho)
- Krt14 (keratin 14)
- Mcidas (multiciliate differentiation and DNA synthesis associated cell cycle protein)
- Mgp (matrix Gla protein)
- Mmp15 (matrix metallopeptidase 15)
- Mogs (mannosyl-oligosaccharide glucosidase)
- Naa10 (N(alpha)-acetyltransferase 10, NatA catalytic subunit)
- Nkx2-1 (NK2 homeobox 1)
- Nog (noggin)
- Notum (notum palmitoleoyl-protein carboxylesterase)
- Npas3 (neuronal PAS domain protein 3)
- Pax9 (paired box 9)
- Pbx1 (pre B cell leukemia homeobox 1)
- Pcsk5 (proprotein convertase subtilisin/kexin type 5)
- Pdcd6ip (programmed cell death 6 interacting protein)
- Plau (plasminogen activator, urokinase)
- Plg (plasminogen)
- Pou2af2 (POU domain, class 2, associating factor 2)
- Qsox1 (quiescin Q6 sulfhydryl oxidase 1)
- Rara (retinoic acid receptor, alpha)
- Rarg (retinoic acid receptor, gamma)
- Rdh10 (retinol dehydrogenase 10 (all-trans))
- Rspo2 (R-spondin 2)
- Shh (sonic hedgehog signaling molecule)
- Sox2 (SRY (sex determining region Y)-box 2)
- Sox4 (SRY (sex determining region Y)-box 4)
- Sox9 (SRY (sex determining region Y)-box 9)
- Tbc1d32 (TBC1 domain family, member 32)
- Tekt2 (tektin 2)
- Traf4 (TNF receptor associated factor 4)
- Trp63 (transformation related protein 63)
- Trps1 (transcriptional repressor GATA binding 1)
- Ttll1 (tubulin tyrosine ligase-like 1)
- Vdac3 (voltage-dependent anion channel 3)
- Wdpcp (WD repeat containing planar cell polarity effector)
- Wdr35 (WD repeat domain 35)
- Wnt5a (WNT family member 5A)
- Zfhx4 (zinc finger homeodomain 4)
- Zmynd10 (zinc finger, MYND domain containing 10)
